# Kinome_2294

Organism: Homo sapiens
Source: DSigDB
Evidence: kinase inhibitor profiling, Roche panel

Targets (1):
- GSK3B (glycogen synthase kinase 3 beta): Ki 3.98107 nM
